Organism: Homo sapiens
Source: Enrichr library Rare Diseases AutoRIF ARCHS4 Predictions
Set type: genes associated with a disease
Resource: https://amp.pharm.mssm.edu/geneshot/

Genes (200):
ACTR1A, ADCY1, ADGRB2, ADGRL1, AGAP1, AK5, AKAP6, ANK2, AP2B1, APBA1, APBA2, APBB1, APLP1, APP, ARHGAP21, ARHGAP33, ARHGAP35, ARNT2, ASPNAT, ATCAY, ATN1, ATP1A3, ATP6V0A1, ATP9A, B3GAT1,
B4GALNT4, BASP1, BRSK1, BRSK2, BSN, CADM3, CADM4, CALM3, CAMSAP2, CDC42BPB, CDK5R1, CDK5R2, CELF3, CELSR3, CEND1, CEP170, CHD5, CLASP2, CLIP2, CLIP3, CLSTN3, CNTNAP1, CORO2B, CPLX2, CRMP1,
CTIF, CTNNA2, CTNND2, DCLK1, DCTN1, DIRAS1, DLG2, DLG4, DNAJC6, DNM1, DOCK3, DPYSL3, DPYSL5, DYNC1H1, DYNC1LI2, DYNLL2, ELAVL3, ENC1, ENO2, EPB41L1, FAIM2, FAM131B, FAM168A, FAM168B, FAM219A,
GABBR1, GALNT17, GDI1, GNAO1, GNB1, GNL1, GPRIN1, HCN2, HPCAL4, IDS, INA, KALRN, KCNA2, KCNJ9, KCNQ2, KIAA1549L, KIF1A, KIF1B, KIF3C, KIF5A, KIF5C, KLC1, KLC2, L1CAM, LMTK3,
MAP1A, MAP2, MAP3K10, MAP4, MAP4K4, MAPK8IP1, MAPK8IP2, MAPRE3, MAPT, MEGF8, MGAT5B, MPRIP, MTCL2, MTURN, MVB12B, MYO5A, NACAD, NAPB, NCAM1, NCDN, NCS1, NDFIP1, NDRG4, NFASC, NLGN2,
NMNAT2, NPTXR, NRCAM, NRXN1, NRXN2, NSG2, NYAP1, OLFM1, PAFAH1B1, PALM, PDZD4, PNMA2, PNMA8B, PODXL2, PPFIA2, PPFIA3, PPP2R2C, PPP2R5B, PPP3R1, PREPL, PRRC2B, PSD, PTPN11, PTPN5, PTPRS,
RAB3A, RAB6B, RBFOX2, RIMS3, RP3-403A15.5, RP5-1187M17.10, RTN1, RTN4, RUFY3, RUNDC3A, RUSC2, SCAMP5, SCN2A, SCN3B, SCRN1, SEPTIN3, SEPTIN5, SEZ6L2, SLC12A5, SLC22A17, SLC8A2, SNAP25, SNAP91, SNPH, SORT1,
SPTAN1, SPTBN1, SPTBN2, SPTBN4, STMN3, STX1B, STXBP1, SULT4A1, SV2A, SYN1, SYN2, SYP, SYT1, SYT11, THRA, TMEM151B, TMEM59L, TMOD2, TNPO2, TRIO, TUBB2A, TUBB3, UNC13A, YWHAG, YWHAH

Gene set: Lissencephaly 1
